Organism: Homo sapiens
Source: Rat Genome Database disease ontology annotations
Evidence codes: IAGP association of genotype and phenotype

Genes annotated directly (1):
- MGME1 (mitochondrial genome maintenance exonuclease 1): IAGP from OMIM; IAGP from ClinVar PMID:23313956; IAGP from ClinVar PMID:25058219; 3 more

Disease: mitochondrial DNA depletion syndrome 11
A mitochondrial DNA depletion syndrome that is characterized by onset in childhood or adulthood of progressive external ophthalmoplegia (PEO), muscle weakness and atrophy, exercise intolerance, and respiratory insufficiency due to muscle weakness, and has material basis in autosomal recessive inheritance of homozygous mutation in the mitochondrial genome maintenance exonuclease 1 gene on chromosome 20p11.
Identifier: DOID:0080129
Synonyms: MGME1-related condition; MTDPS11; progressive external ophthalmoplegia-myopathy-emaciation syndrome
Parent terms: is a autosomal recessive disease; is a mitochondrial DNA depletion syndrome; is a ophthalmoplegia; is a mitochondrial myopathy
